Organism: Homo sapiens
Source: ChEA3 tissue library, circulatory
Content: genes co-expressed with the factor in samples of this tissue

Co-expressed genes (300):
BTAF1, ZNF528, RGPD8, CEP120, GFPT1, STAM2, TBC1D23, STXBP5, RPGRIP1L, ZNF25, FER, TRIM23, ABCA1, FRS2, UGGT2, ZNF470, GOPC, ZNF605, IFT80, ZNF354C, ZNF160, TRPC1, DYNC2H1, ZDBF2, ZBTB41,
PPP1R12A, ZFP28, TUT7, LNPK, NPHP3, UBR2, LCA5, SEL1L, EVI5, RAB3GAP2, MIA3, ARHGAP12, SLC33A1, ZBTB38, BLTP3B, ZSCAN29, TTC3, MAP4K3, RPS6KC1, MLH3, AP4E1, APLF, PYGO1, ZNF616, OSBPL8,
ZRANB1, ANKIB1, AC026348.1, ZNF12, SNAPC3, SOCS6, OXR1, PIK3C3, ZNF148, USO1, ZNF252P, UBE3A, METTL15, COG6, ZNF417, CFAP44, RAB23, RNF170, ATXN1, PRICKLE2, DMXL1, SH3YL1, TRIQK, DCUN1D4, DDR2,
ERCC6L2, DSE, HCFC2, GOLGB1, KIF27, NR3C1, TVP23B, SERINC1, IBTK, NCOA3, ACBD3, UEVLD, SPG11, DOP1A, KDM4C, NEK1, BBX, TRAK2, KIDINS220, RUFY3, GXYLT2, POLK, GPR135, WDR5B, ZNF225,
VCAN, ZNF594, RAB11FIP2, LTN1, CDK14, SCAMP1, VPS41, SAR1A, MAP9, EIF2AK3, PJA2, ITGAV, TCP11L2, FBXW7, ZNF432, TMEM39A, LONP2, PSD3, ZNF514, TTC17, MAN1A2, UFL1, ANKRD13C, TULP4, IGIP,
SLC4A7, ZNF558, RASA2, ZNF281, MSANTD4, BMPR1A, HEATR5A, NHS, ERBIN, ZNF134, PLA2R1, TRAPPC11, CFAP97, RIC1, CPLANE1, ADAMTS6, LMBRD2, FBXL4, PDGFC, ZNF234, ABCD3, TNKS, AC090094.1, ZNF626, GOLIM4,
AGGF1, BLTP1, TRIM2, FAP, ATP13A3, ZNF322, LMAN1, NBEAL1, STEAP2, SYNE1, PDXDC2P, CLIP4, P4HA1, POLI, SCFD1, XIAP, PIBF1, ZSCAN23, ZNF761, C10orf53, EFR3A, PRKG1, MFN1, ZNF248, ZNF441,
JMY, GNE, USP47, ZNF221, SNX30, RASSF8, TTC14, RAB3GAP1, PHF3, RELCH, CLDN12, UTP14C, UBR1, FAT1, DIS3, PPP4R2, CSNK1G3, SLC30A9, IFT38, TSC1, GIGYF2, PTPN13, TRPS1, MIA2, EDEM3,
MYO9A, TMEM263, SLC25A46, ZNF623, HYCC1, ZNF621, ZDHHC17, SBNO1, ZBED6, ZNF606, CCPG1, CHD9, ZNF426, RSPH3, CHM, RP11-274B21.1, VCPIP1, DTWD1, CCDC186, VTI1A, FNDC3B, CLHC1, ALG1L2, FBXO32, SOCS5,
CCNT1, PARG, SPAM1, MINDY2, VWA8, ETFDH, ARHGAP42, ZBTB11, RBAK, BEST1, SLC35F5, ZNF568, GPC6, MON2, GLS, IRAK1BP1, USP9X, ZNF224, PGM3, DZIP3, MED13, ZNF780B, OSBPL2, ZNF717, BEND6,
TUBE1, ADD3, MAML2, KDM5A, CHD6, SMAD5, ATG2B, USP45, ZNF550, TENT5A, ANKRD26, GK5, SMC5, ZNF776, EDRF1, SEC23A, ZMYM6, ZNF548, MAN1A1, EEA1, RAD50, VPS54, SUCO, MBNL2, SAMTOR,
FGF7, LRP6, PRKAB2, TMED7, RLIM, ASAH2B, GNPTAB, ATP2C1, TRPM7, ZNF654, ZZZ3, SLC11A2, ZNF555, TMEM260, SLC39A6, ACAP2, SLFN5, TRIP11, ZNF699, APC, DNAJC24, AZI2, TASOR, METTL6, RBM41

Transcription factor: ZNF841 (zinc finger protein 841)
